# TARP syndrome

Organism: Homo sapiens
Source: Enrichr library Rare Diseases AutoRIF ARCHS4 Predictions
Set type: genes associated with a disease
Resource: https://amp.pharm.mssm.edu/geneshot/

Genes (200):
HGS, ZYX, VASP, ARHGEF18, MGAT1, DOT1L, TMEM127, NIBAN2, PDLIM7, MED15, NADK, DENND5A, DNM2, RUSF1, RNF40, GRINA, CIC, TCIRG1, TRAPPC14, ARAP1, HTT, CNOT3, WDR1, MOGS, HDAC10,
PLXNB2, CDC42BPB, EXOC7, ZC3H7B, MGRN1, SRCAP, TMEM259, FBRS, GAK, ARHGEF11, CCAR2, FLNA, SBF1, SCAF1, HUWE1, ATXN7L3, TRIP12, LRCH4, ZDHHC5, ATP13A1, ARFGAP1, PHRF1, GRK2, MAN2C1, PHC2,
ADD1, TBC1D9B, PFKL, SCYL1, AP5B1, RPS6KA4, CHD3, CMTR1, GALNT2, XPO6, MINK1, ZNF592, LEMD2, ACTN1, HDAC7, RARA, EML3, SUPT6H, DBNL, NUMA1, XAB2, SDF4, AP5Z1, MAN1B1, SEPTIN9,
LMF2, TFE3, PNPLA6, SZRD1, PXN, NOTCH2, U2AF2, USP19, MYH9, MCM3AP, SUPT5H, SART1, TRRAP, ZSWIM8, LRP10, PIEZO1, ISY1-RAB43, PCNX3, TYK2, ZNF316, FLII, KDM5C, MAPKAPK2, HDLBP, ACTN4,
CLASRP, PBX2, TBC1D2B, ACIN1, LASP1, SPTAN1, PPP1R12C, IGF2R, EHBP1L1, INPPL1, ABCC1, NUCB1, CLCN7, WDR81, SBNO2, RIPOR1, ANXA6, DCAF15, SGSM2, HMGXB3, CDC37, ELF4, SEC61A1, SEC16A, ATXN2L,
GNAI2, TRIM25, STAT6, DAPK3, PLEC, RALGDS, PACSIN2, SLC16A3, GNB2, ANKRD52, OGFR, TGFB1, RHOT2, PRRC2A, NCKAP5L, TRAPPC10, MSN, WDR6, MYO9B, CICP14, SH3BP5L, RAPGEF1, SNRNP70, RAB35, CUL9,
AKT1, BLTP2, INTS1, HNRNPUL1, SKIC2, CENPB, TAOK2, TRPC4AP, TLN1, UPF1, DHX38, RAB5C, NEURL4, SLC39A13, PPP1R9B, UBA1, ERF, GBF1, MVP, NCOR2, POFUT2, CABIN1, PRKCSH, LMNA, PPP1R18,
CHPF2, MPRIP, BAG6, ANAPC2, PLEKHM2, SMG5, BTBD2, PACS1, PPP6R1, ARHGEF2, DHX34, SRRM2, GANAB, SUN2, UBR4, SLC38A10, LENG8, RAI1, SIN3B, STRN4, ZNF865, NDST1, REXO1, CSNK1G2, DIDO1
